Serine metabolism
Rattus norvegicus, Reactome, Enrichment Map gene sets

Identifier: R-RNO-977347.1
Note: members projected from human orthologs

Genes (10):
- Sds (serine dehydratase)
- Psat1 (phosphoserine aminotransferase 1)
- Serinc5 (serine incorporator 5)
- Serinc4 (serine incorporator 4)
- Srr (serine racemase)
- Serinc2 (serine incorporator 2)
- Serinc3 (serine incorporator 3)
- Serinc1 (serine incorporator 1)
- Phgdh (phosphoglycerate dehydrogenase)
- Psph (phosphoserine phosphatase)
